Organism: Mus musculus
Source: miEAA, GO Annotations mature

microRNAs (2):
- mmu-miR-143-3p
- mmu-miR-145a-5p

microRNA set: angiotensin-activated signaling pathway (GO:0038166)
